Organism: Saccharomyces cerevisiae S288C
Source: Saccharomyces Genome Database phenotype annotations

Genes whose perturbation gives this phenotype (1):
- RBK1 (putative ribokinase): null, homozygous diploid PMID:28921561

Phenotype: chemical compound accumulation: increased (D-ribose)
Parent terms: is a chemical compound accumulation: increased
